Organism: Caenorhabditis elegans
Source: WormBase phenotype annotations

Genes whose perturbation gives this phenotype (52):
- cst-2 (Serine/threonine-protein kinase cst-1): (RNAi) WBPaper00006132
- npr-25 (G-protein coupled receptors family 1 profile domain-containing protein): (RNAi) WBPaper00006132
- fzo-1 (Transmembrane GTPase fzo-1): (allele) WBPaper00056369
- pcdr-1 (Melatonin receptor pdcr-1): (RNAi) WBPaper00006132
- ins-28 (INSulin related): (allele) WBPaper00043908
- dys-1 (Dystrophin;Dystrophin-1): (allele) WBPaper00065125
- drp-1 (Dynamin-1-like protein drp-1): (allele) WBPaper00056369
- tbh-1 (Tyramine beta-hydroxylase): (allele) WBPaper00043908
- egl-33: (allele) WBPaper00043908
- flp-1 (SQPNFLRF-amide): (allele) WBPaper00043908
- hcf-1 (Host cell factor homolog hcf-1): (allele) WBPaper00043908
- par-4 (Serine/threonine-protein kinase par-4): (allele) WBPaper00031692
- hsp-6 (Heat shock protein hsp-6): (RNAi) WBPaper00028954
- egg-5 (Inactive protein-tyrosine phosphatase egg-5): (allele) WBPaper00043908
- gly-2 (Alpha-1,6-mannosylglycoprotein 6-beta-N-acetylglucosaminyltransferase): (allele) WBPaper00043908
- flr-1 (amiloride-sensitive sodium channel family protein): (allele) WBPaper00043908
- npr-10 (G-protein coupled receptors family 1 profile domain-containing protein): (allele) WBPaper00043908
- eat-3 (Dynamin-like GTPase OPA1, mitochondrial): (allele) WBPaper00056369
- acr-7 (Acetylcholine receptor subunit alpha-type acr-7): (allele) WBPaper00043908
- ubql-1 (Ubiquilin): (RNAi) WBPaper00027083
- pdfr-1 (Calcitonin receptor-like protein 1): (allele) WBPaper00041718
- egl-13 (HMG box domain-containing protein;Transcription factor egl-13): (allele) WBPaper00043908
- unc-64 (Syntaxin-1A homolog): (allele) WBPaper00004721
- unc-4 (Homeobox protein unc-4): (allele) WBPaper00043908
- unc-63 (Acetylcholine receptor subunit alpha-type unc-63): (allele) WBPaper00043908
- gar-1 (G-protein coupled receptors family 1 profile domain-containing protein;putative muscarinic acetylcholine receptor gar-1): (RNAi) WBPaper00006132
- chn-1 (E3 ubiquitin-protein ligase CHIP): (allele) WBPaper00006537
- srp-8 (Serpin domain-containing protein): (allele) WBPaper00043908
- egl-24: (allele) WBPaper00043908
- elp-1 (Echinoderm microtubule-associated protein-like elp-1;HELP domain-containing protein): (RNAi) WBPaper00034698
- dop-1 (Dopamine receptor 1): (RNAi) WBPaper00006132
- cst-1 (Serine/threonine-protein kinase cst-1 37kDa subunit): (RNAi) WBPaper00006132
- egl-10 (Regulator of G-protein signaling egl-10): (allele) WBPaper00043908
- asic-1 (Degenerin-like protein asic-1): (allele) WBPaper00043908
- T09B4.2 (Torsin-1B): (allele) WBPaper00006537
- npr-13 (G-protein coupled receptors family 1 profile domain-containing protein;G_PROTEIN_RECEP_F1_2 domain-containing protein): (allele) WBPaper00043908
- T14B1.1 (DUF4116 domain-containing protein): (allele) WBPaper00043908
- trpa-2 (Ion_trans domain-containing protein): (allele) WBPaper00043908
- aak-2 (5'-AMP-activated protein kinase catalytic subunit alpha-2): (allele) WBPaper00031692; (allele) WBPaper00045372
- unc-30 (Homeobox domain-containing protein;Homeobox protein unc-30): (allele) WBPaper00043908
- dhhc-9 (Palmitoyltransferase): (allele) WBPaper00045834
- unc-8 (Degenerin unc-8): (allele) WBPaper00043908
- gpa-6 (Guanine nucleotide-binding protein alpha-6 subunit): (allele) WBPaper00043908
- nlp-3 (Neuropeptide-Like Protein): (allele) WBPaper00043908
- hlb-1 (Liprin-beta homolog): (allele) WBPaper00033002
- ppt-1 (Palmitoyl-protein thioesterase 1): (allele) WBPaper00045834
- unc-119 (Protein unc-119): (allele) WBPaper00002632
- calu-1 (EF-hand domain-containing protein;Reticulocalbin-3): (RNAi) WBPaper00035135
- mod-5 (Transporter): (allele) WBPaper00043908
- unc-98 (Zinc finger protein unc-98): (allele) WBPaper00043908
- npr-3 (Neuropeptide receptor 3): (RNAi) WBPaper00006132
- npr-9 (Galanin-like G-protein coupled receptor npr-9): (allele) WBPaper00043908

Phenotype: frequency body bend reduced
Animals exhibit a reduction in the frequency of oscillations between adjacent body segments from that observed for control animals.
Identifier: WBPhenotype:0001482
Synonyms: bending frequency reduced; frequency of sinusoidal movement reduced; temporal frequency of sinusoidal movement decreased
Parent terms: is a locomotion reduced; is a frequency of body bend variant
